Organism: Xenopus tropicalis
Source: Gene Ontology annotations
Aspect: molecular function
Evidence codes: IEA electronic annotation

Genes annotated directly (1):
- agxt2 (alanine--glyoxylate aminotransferase 2): enables, IEA

GO term: (R)-3-amino-2-methylpropionate:pyruvate transaminase activity
Catalysis of the reaction: (R)-3-amino-2-methylpropanoate + pyruvate = 2-methyl-3-oxopropanoate + L-alanine.
Identifier: GO:0047305
Synonyms: (R)-3-amino-2-methylpropanoate aminotransferase activity; (R)-3-amino-2-methylpropanoate transaminase activity; (R)-3-amino-2-methylpropionate transaminase activity; (R)-3-amino-2-methylpropionate-pyruvate aminotransferase activity; (R)-3-amino-2-methylpropionate-pyruvate transaminase activity
Parent terms: is a transaminase activity
